Gene set: TG(20:3(5Z,8Z,11Z)/22:0/20:4(5Z,8Z,11Z,14Z))
Species: Homo sapiens
Database: Harmonizome dataset HMDB Metabolites of Enzymes
Link: http://www.hmdb.ca/metabolites/HMDB50966
Set type: metabolite
Association: protein-metabolite associations by manual literature curation
Measurement: association by literature curation

Genes (34):
APOA1, APOA4, APOA5, APOB, APOC3, APOE, CD36, CEL, CES1, CETP, CPT1A, CPT1B, CPT2, DGAT1, DGAT2, LIPA, LIPC, LIPE, LIPF, LIPG, LPL, MGLL, MOGAT1, MOGAT2, MOGAT3,
MTTP, P4HB, PLB1, PNLIP, PNLIPRP1, PNLIPRP2, PNPLA3, PNPLA4, SLC27A1
